Monkeypox
Homo sapiens, Enrichr library Jensen DISEASES

Set type: genes associated with a disease
Resource: http://diseases.jensenlab.org/

Genes (9):
- BCAM (basal cell adhesion molecule (Lutheran blood group))
- C6 (complement C6)
- F5H6K3
- KLHL2 (kelch like family member 2)
- KLRC3 (killer cell lectin like receptor C3)
- PRODH (proline dehydrogenase 1)
- RCHY1 (ring finger and CHY zinc finger domain containing 1)
- SPICE1 (spindle and centriole associated protein 1)
- TWF2 (twinfilin actin binding protein 2)
